SLC36A3 (Homo sapiens): relations recorded in curated interaction databases

SLC36A3 interacts with GNB3 (IntAct/BioGRID) [PMID 28514442, 33961781].